# intrinsic apoptotic signaling pathway in response to DNA damage

Organism: Canis lupus familiaris
Source: Gene Ontology annotations
Aspect: biological process
Evidence codes: IBA biological aspect of ancestor; IEA electronic annotation

The series of molecular signals in which an intracellular signal is conveyed to trigger the apoptotic death of a cell. The pathway is induced by the detection of DNA damage, and ends when the execution phase of apoptosis is triggered.

Genes annotated directly: involved in, IBA; IEA (10):
- A0A8I3P0M8
- BCL2 (BCL2 apoptosis regulator)
- BCL2A1 (BCL2 related protein A1)
- BCL2L2 (BCL2 like 2)
- BOK (BCL2 family apoptosis regulator BOK)
- CASP9 (caspase 9)
- CRIP1 (cysteine rich protein 1)
- MCL1 (MCL1 apoptosis regulator, BCL2 family member)
- PRKDC (protein kinase, DNA-activated, catalytic subunit)
- TNFRSF1B (TNF receptor superfamily member 1B)

Genes annotated directly: involved in, IEA (11):
- BAK1 (BCL2 antagonist/killer 1)
- BAX (BCL2 associated X, apoptosis regulator)
- BCL2L1 (BCL2 like 1)
- CHEK2 (checkpoint kinase 2)
- E2F1 (E2F transcription factor 1)
- EPHA2 (EPH receptor A2)
- FNIP2 (folliculin interacting protein 2)
- HIC1 (HIC ZBTB transcriptional repressor 1)
- IKBKE (inhibitor of nuclear factor kappa B kinase subunit epsilon)
- PML (PML nuclear body scaffold)
- TOPORS (TOP1 binding arginine/serine rich protein, E3 ubiquitin ligase)

Genes annotated directly: involved in, IBA (4):
- ATM (ATM serine/threonine kinase)
- BCL2L11 (BCL2 like 11)
- IER3 (immediate early response 3)
- UACA (uveal autoantigen with coiled-coil domains and ankyrin repeats)

Further genes annotated to more specific terms (12):
- AEN (apoptosis enhancing nuclease)
- BAG6 (BAG cochaperone 6)
- CDIP1 (cell death inducing p53 target 1)
- DYRK2 (dual specificity tyrosine phosphorylation regulated kinase 2)
- EP300 (E1A binding protein p300)
- HIPK1 (homeodomain interacting protein kinase 1)
- HIPK2 (homeodomain interacting protein kinase 2)
- PHLDA3 (pleckstrin homology like domain family A member 3)
- PYCARD (PYD and CARD domain containing)
- TMEM109 (transmembrane protein 109)
- TP53 (tumor protein p53)
- TP63 (tumor protein p63)

Identifier: GO:0008630
Parent terms: is a DNA damage response; is a intrinsic apoptotic signaling pathway
Child terms with annotated genes: intrinsic apoptotic signaling pathway in response to DNA damage by p53 class mediator (12)
